# abnormal b cell activation

Organism: Mus musculus (genes given as human orthologs)
Source: Harmonizome dataset MPO Gene-Phenotype Associations
Set type: phenotype
Association: gene-phenotype associations from phenotyping studies of knockout mice
Measurement: association by various assays depending on phenotype

any anomaly in the normal change in morphology and behavior of a mature or immature B cell during an immune response, resulting from exposure to a mitogen, cytokine, chemokine, cellular ligand, or an antigen for which it is specific (Mammalian Phenotype Ontology, MP_0008217)

Genes (141):
APOE ARHGDIB ARHGEF1 ARHGEF6 BANK1 BCL10 BCL2 BCL2L11 BCL3 BCL6 BIRC3 BLNK BTK BTLA BUB1B CARD11 CCND3 CCR7 CD19 CD22 CD300C CD72 CD74 CD79A CD79B
CD80 CD81 CHRNB2 CR2 DAPP1 DCLRE1C DOK1 DTX1 ELF4 ERCC1 ETS1 FAS FASLG FCER2 FLI1 GABPB2 GAPT GIMAP1-GIMAP5 GPR132 HRH1 ID3 IGHM IKZF1 IKZF3 IL12RB2
IL2 IL2RB IL5RA IL6 IRAK4 IRF2 IRF4 ITFG2 LAT LIG4 LILRB3 LY86 LY96 LYN MAP3K14 MARK2 MAVS MTOR MYC MYD88 NCOA3 NFKB1 NFKB2 NFKBIA NFKBID
ORAI1 OTUD7B PARP14 PAWR PDCD1 PELI1 PFDN1 PGAP3 PIK3AP1 PIK3CD PIK3R1 PKN1 PLCG2 PLCL2 PNP POLM POU2AF1 PPARG PPM1D PRKCB PRKCD PRKDC PTPN22 PTPRC PTPRCAP
RASSF5 REL RELA RELB RHOG RRAS2 S1PR2 SAMSN1 SEMA4D SFN SH3BP2 SIAE SKAP2 SLPI SMAD3 SMAD7 SPIB SPPL2A SPTA1 STAT6 SYK TANK TERC TICAM1 TIPE2
TIRAP TLR4 TLR9 TNFRSF13B TNFRSF13C TNFRSF21 TNIP1 TRAF5 TRAF6 TYROBP UBE2N UNC93B1 VAV1 VAV2 WIPF1 ZEB1

Link: http://www.informatics.jax.org/searches/Phat.cgi?id=MP:0008217
